Organism: Gallus gallus
Source: Gene Ontology annotations
Aspect: biological process
Evidence codes: IEA electronic annotation

Genes annotated directly (1):
- CDH2 (cadherin 2): involved in, IEA

GO term: neuroligin clustering involved in postsynaptic membrane assembly
The receptor clustering process involved in assembly of the postsynaptic membrane in which neuroligins are localized to distinct domains in the cell membrane. Neuroligins are neuronal cell surface proteins on the postsynaptic membrane that mediate synapse formation between neurons.
Identifier: GO:0097118
Synonyms: postsynaptic neuroligin clustering
Parent terms: is a receptor clustering; part of postsynaptic membrane assembly
